Organism: Homo sapiens
Source: DSigDB
Evidence: PubChem bioassay activity

Targets (3):
- NR3C1 (nuclear receptor subfamily 3 group C member 1): Ratio Potency (uM) 8.16571 uM; Potency 8.4852 uM
- ESR1 (estrogen receptor 1): Potency 13.3332 uM
- AR (androgen receptor): Potency 10.5909 uM

Compound: Limonin
